mitotic DNA replication maintenance of fidelity
Candida albicans SC5314, Gene Ontology annotations

Any maintenance of fidelity that is involved in mitotic cell cycle DNA replication.

Identifier: GO:1990505
Synonyms: maintenance of fidelity involved in mitotic cell cycle DNA replication; maintenance of fidelity involved in mitotic DNA replication
Parent terms: is a cell cycle DNA replication maintenance of fidelity; is a mitotic cell cycle process; part of mitotic DNA replication
Child terms with annotated genes: mitotic recombination-dependent replication fork processing (9)
Aspect: biological process
Evidence codes: IEA electronic annotation

Genes annotated directly (1):
- CAALFM_C400460CA (translocase): acts upstream of or within, IEA

Further genes annotated to more specific terms (9):
- RPN10 (proteasome regulatory particle base subunit)
- PIF1 (DNA helicase)
- CAALFM_C305010CA (DNA helicase)
- CAALFM_C205220CA (uncharacterized protein)
- RAD51 (recombinase)
- SMT3 (SUMO family protein)
- CAC2 (Cac2p)
- RAD52 (recombinase)
- RAD50 (MRX complex DNA-binding subunit)
